esophagus small cell carcinoma
Homo sapiens, Alliance of Genome Resources disease annotations

Identifier: DOID:7134
Synonyms: oat cell carcinoma of esophagus; Oat cell carcinoma of oesophagus; oesophagus small cell carcinoma
Parent terms: is a small cell carcinoma; is a esophageal carcinoma
Evidence codes: IEA electronic annotation

Associated genes (1):
- KRT14 (keratin 14): marker via orthology, IEA based on Krt14 (Rno)
